# primary piRNA processing

Organism: Danio rerio
Source: Gene Ontology annotations
Aspect: biological process
Evidence codes: IMP mutant phenotype

The process involved in converting precursor piRNAs into non-overlapping, contiguous primary piRNAs (approximately 24-30-nt piRNAs with a preference for a 5' uridine (U) via the endonucleolytic activity of cytosolic PIWI. This may include pre-piRNA maturation of 3' ends by trimming and 2'-O-methylation.

Genes annotated directly (1):
- henmt1 (HEN methyltransferase 1): acts upstream of or within, IMP PMID:20859253

Identifier: GO:0140990
Parent terms: is a piRNA processing
